pre-mRNA branch point binding
Rattus norvegicus, Gene Ontology annotations

Binding to a pre-mRNA branch point sequence, located upstream of the 3' splice site.

Identifier: GO:0045131
Parent terms: is a pre-mRNA binding
Aspect: molecular function
Evidence codes: IEA electronic annotation

Genes annotated directly: enables, IEA (58):
- LOC120093465 (U2 spliceosomal RNA)
- LOC120094026 (U2 spliceosomal RNA)
- LOC120094493 (U2 spliceosomal RNA)
- LOC120094516 (U2 spliceosomal RNA)
- LOC120094536 (U12 minor spliceosomal RNA)
- LOC120094955 (U2 spliceosomal RNA)
- LOC120094956 (U2 spliceosomal RNA)
- LOC120094957 (U2 spliceosomal RNA)
- LOC120094958 (U2 spliceosomal RNA)
- LOC120094959 (U2 spliceosomal RNA)
- LOC120095476 (U2 spliceosomal RNA)
- LOC120095477 (U2 spliceosomal RNA)
- LOC120095478 (U2 spliceosomal RNA)
- LOC120095479 (U2 spliceosomal RNA)
- LOC120095480 (U2 spliceosomal RNA)
- LOC120095481 (U2 spliceosomal RNA)
- LOC120095487 (U2 spliceosomal RNA)
- LOC120095545 (uncharacterized LOC120095545)
- LOC120096083 (U2 spliceosomal RNA)
- LOC120096403 (U2 spliceosomal RNA)
- LOC120096842 (U2 spliceosomal RNA)
- LOC120096844 (U2 spliceosomal RNA)
- LOC120097267 (U2 spliceosomal RNA)
- LOC120097284 (U2 spliceosomal RNA)
- LOC120097285 (U2 spliceosomal RNA)
- LOC120097607 (U2 spliceosomal RNA)
- LOC120097991 (U2 spliceosomal RNA)
- LOC120098018 (U2 spliceosomal RNA)
- LOC120098024 (U2 spliceosomal RNA)
- LOC120098415 (U2 spliceosomal RNA)
- LOC120099032 (U2 spliceosomal RNA)
- LOC120099075 (U2 spliceosomal RNA)
- LOC120099513 (U2 spliceosomal RNA)
- LOC120099529 (U2 spliceosomal RNA)
- LOC120099533 (U2 spliceosomal RNA)
- LOC120100289 (U2 spliceosomal RNA)
- LOC120100443 (U2 spliceosomal RNA)
- LOC120101398 (U2 spliceosomal RNA)
- LOC120102100 (U2 spliceosomal RNA)
- LOC120102106 (U2 spliceosomal RNA)
- LOC120102107 (U2 spliceosomal RNA)
- LOC120102117 (U12 minor spliceosomal RNA)
- LOC120102750 (U2 spliceosomal RNA)
- LOC120102751 (U2 spliceosomal RNA)
- LOC120102752 (U2 spliceosomal RNA)
- LOC120102753 (U2 spliceosomal RNA)
- LOC120103289 (U2 spliceosomal RNA)
- Rnu12 (RNA, U12 small nuclear)
- Rnu12-2l (RNA, U12 small nuclear 2 like)
- Rnu2-62 (RNA, U2 small nuclear 62)
- Rnu2-63 (RNA, U2 small nuclear 63)
- Rnu2-64 (RNA, U2 small nuclear 64)
- Sf1 (splicing factor 1)
- U2
- U2l1 (U2 spliceosomal RNA like 1)
- U2l3 (U2 spliceosomal RNA like 3)
- U2l6 (U2 spliceosomal RNA like6)
- U2l7 (U2 spliceosomal RNA like 7)
